HP_ABNORMAL_PINEAL_MORPHOLOGY
Homo sapiens, MSigDB 2026.2.Hs, Human Phenotype Ontology

Abnormal pineal morphology. A structural abnormality of the pineal gland. [HPO_CONTRIBUTOR:UToronto_htrang]

Exact source: HP:0012681

Members (14):
ADNP, BPTF, DKC1, GALNT2, INSR, KRAS, MAN2B2, NONO, PNPLA2, PSMD12, RNU4-2, TM2D3, VAX1, WDR26
